borderline
Homo sapiens, Harmonizome dataset GeneRIF Biological Term Annotations

Set type: biological term
Association: gene-biological term associations from literature-supported statements describing functions of genes
Measurement: association by literature curation

Genes (137):
- RELA (RELA proto-oncogene, NF-kB subunit)
- LOX (lysyl oxidase)
- PRKDC (protein kinase, DNA-activated, catalytic subunit)
- IL1RN (interleukin 1 receptor antagonist)
- CCL1 (C-C motif chemokine ligand 1)
- KRAS (KRas proto-oncogene, GTPase)
- KIT (KIT proto-oncogene, receptor tyrosine kinase)
- CD34 (CD34 molecule)
- FSHR (follicle stimulating hormone receptor)
- GRIN1 (glutamate ionotropic receptor NMDA type subunit 1)
- HBD (hemoglobin subunit delta)
- ACE (angiotensin I converting enzyme)
- BDNF (brain derived neurotrophic factor)
- PDCD1 (programmed cell death 1)
- GRIN2B (glutamate ionotropic receptor NMDA type subunit 2B)
- MSLN (mesothelin)
- STK32B (serine/threonine kinase 32B)
- NRXN3 (neurexin 3)
- TERT (telomerase reverse transcriptase)
- ATF3 (activating transcription factor 3)
- APOE (apolipoprotein E)
- PLIN1 (perilipin 1)
- XRCC1 (X-ray repair cross complementing 1)
- L1CAM (L1 cell adhesion molecule)
- S100A9 (S100 calcium binding protein A9)
- TP53 (tumor protein p53)
- SHH (sonic hedgehog signaling molecule)
- TAF1 (TATA-box binding protein associated factor 1)
- XPO1 (exportin 1)
- NANOG (Nanog homeobox)
- EPAS1 (endothelial PAS domain protein 1)
- HTRA2 (HtrA serine peptidase 2)
- GJA1 (gap junction protein alpha 1)
- TPH2 (tryptophan hydroxylase 2)
- S100P (S100 calcium binding protein P)
- IL1R2 (interleukin 1 receptor type 2)
- BRCA2 (BRCA2 DNA repair associated)
- TGFBI (transforming growth factor beta induced)
- GSTT1 (glutathione S-transferase theta 1)
- CLDN18 (claudin 18)
- MUC16 (mucin 16, cell surface associated)
- S100A8 (S100 calcium binding protein A8)
- IL6 (interleukin 6)
- NGFR (nerve growth factor receptor)
- SLC6A4 (solute carrier family 6 member 4)
- GHR (growth hormone receptor)
- PNPLA2 (patatin like domain 2, triacylglycerol lipase)
- SLC26A4 (solute carrier family 26 member 4)
- GHSR (growth hormone secretagogue receptor)
- CDH1 (cadherin 1)
- HTR1B (5-hydroxytryptamine receptor 1B)
- DACH1 (dachshund family transcription factor 1)
- SLC2A1 (solute carrier family 2 member 1)
- XRCC3 (X-ray repair cross complementing 3)
- CLOCK (clock circadian regulator)
- TACR1 (tachykinin receptor 1)
- PPARGC1A (PPARG coactivator 1 alpha)
- GNRHR (gonadotropin releasing hormone receptor)
- EVC (EvC ciliary complex subunit 1)
- PRSS2 (serine protease 2)
- REG4 (regenerating family member 4)
- KLK6 (kallikrein related peptidase 6)
- NR3C1 (nuclear receptor subfamily 3 group C member 1)
- SELENBP1 (selenium binding protein 1)
- SLC28A1 (solute carrier family 28 member 1)
- PPARG (peroxisome proliferator activated receptor gamma)
- LGR5 (leucine rich repeat containing G protein-coupled receptor 5)
- AGER (advanced glycosylation end-product specific receptor)
- GDF15 (growth differentiation factor 15)
- COMT (catechol-O-methyltransferase)
- TP63 (tumor protein p63)
- CDH2 (cadherin 2)
- LGALS3 (galectin 3)
- MTDH (metadherin)
- RB1 (RB transcriptional corepressor 1)
- BRAF (B-Raf proto-oncogene, serine/threonine kinase)
- THSD7B (thrombospondin type 1 domain containing 7B)
- ASPM (assembly factor for spindle microtubules)
- TFRC (transferrin receptor)
- FLT3 (fms related receptor tyrosine kinase 3)
- TGFB1 (transforming growth factor beta 1)
- TPH1 (tryptophan hydroxylase 1)
- TNF (tumor necrosis factor)
- RBP4 (retinol binding protein 4)
- DNMT1 (DNA methyltransferase 1)
- LINC01587 (long independently transcribed non-coding RNA 1587)
- GHRL (ghrelin and obestatin prepropeptide)
- HTR1A (5-hydroxytryptamine receptor 1A)
- KIAA0040 (KIAA0040)
- TP73 (tumor protein p73)
- MGMT (O-6-methylguanine-DNA methyltransferase)
- G0S2 (G0/G1 switch 2)
- CDKN1A (cyclin dependent kinase inhibitor 1A)
- CASP3 (caspase 3)
- RPGR (retinitis pigmentosa GTPase regulator)
- MAOA (monoamine oxidase A)
- IL1B (interleukin 1 beta)
- CD24 (CD24 molecule)
- HBA2 (hemoglobin subunit alpha 2)
- KLF1 (KLF transcription factor 1)
- NR4A2 (nuclear receptor subfamily 4 group A member 2)
- GLI1 (GLI family zinc finger 1)
- DRD4 (dopamine receptor D4)
- SERPINE1 (serpin family E member 1)
- H3-4 (H3.4 histone, cluster member)
- NRDC (nardilysin convertase)
- PLAT (plasminogen activator, tissue type)
- ERBB2 (erb-b2 receptor tyrosine kinase 2)
- EVC2 (EvC ciliary complex subunit 2)
- SERPINA5 (serpin family A member 5)
- PRSS1 (serine protease 1)
- BAX (BCL2 associated X, apoptosis regulator)
- PDGFRB (platelet derived growth factor receptor beta)
- CLU (clusterin)
- MKI67 (marker of proliferation Ki-67)
- ERCC2 (ERCC excision repair 2, TFIIH core complex helicase subunit)
- AVP (arginine vasopressin)
- ITGAM (integrin subunit alpha M)
- CALB2 (calbindin 2)
- FOXE1 (forkhead box E1)
- FOLR1 (folate receptor alpha)
- GALT (galactose-1-phosphate uridylyltransferase)
- CDKN2A (cyclin dependent kinase inhibitor 2A)
- NFKB1 (nuclear factor kappa B subunit 1)
- MYC (MYC proto-oncogene, bHLH transcription factor)
- ELN (elastin)
- UBE3A (ubiquitin protein ligase E3A)
- CEACAM6 (CEA cell adhesion molecule 6)
- GRN (granulin precursor)
- MCM7 (minichromosome maintenance complex component 7)
- MTAP (methylthioadenosine phosphorylase)
- BST1 (bone marrow stromal cell antigen 1)
- AXIN2 (axin 2)
- AVPR1A (arginine vasopressin receptor 1A)
- SCN1A (sodium voltage-gated channel alpha subunit 1)
- ESR2 (estrogen receptor 2)
- MLH1 (mutL homolog 1)
